GRHL1 (grainyhead like transcription factor 1)
Homo sapiens, ChEA3 tissue library, pancreas

Content: genes co-expressed with the factor in samples of this tissue

Co-expressed genes (300):
ELL2, VPS13A, FRY, ZNF542P, HERC1, GALNT13, BRAF, DENND4C, MTMR3, DOP1A, SECISBP2L, ZDHHC21, ARFGEF1, RICTOR, DENND4A, ZNF641, ARHGEF12, KCND3, SLC8A3, VPS13C, TNKS, COBLL1, XRN1, GPRIN3, PTK2,
NRIP1, AFF4, VWA5A, ARFGEF3, BLTP1, TMF1, MTSS1, EPB41L3, LRRC37A16P, VPS13D, TAPT1, TDRP, USP34, KDM7A, GPATCH2L, KDM4C, SLC7A14, SEC24D, LRRTM2, NCOA1, AFF1, DSCAM, SEC24B, SLC7A2, KMT2C,
LRBA, LCOR, RNF150, DAAM1, ZBTB21, SLC6A4, GRK3, RAPGEF4, ZMYM2, LRRC4, TRPM7, ARL15, MPP7, SEMA3E, SMAD4, NR2C2, MTMR7, FNDC3A, PDE4D, FAM167A, AFTPH, CACNB2, TENM1, MAP3K4, JMJD1C,
SENP6, ADGRG2, USP47, GC, UBR3, MAPK10, ZDBF2, ZNF175, TET2, CCDC186, PPP4R4, IRAK4, UBR1, ASTN1, PCGF5, PAK3, ST18, KLF7, WDFY3, ABCB1, NR3C2, MYO16, APC, AGFG1, LIG4,
RGS7, MBD5, CERKL, IRF6, GNAQ, IMPA1P1, DTNA, PIK3C3, KLHL3, MIGA1, INKA2, SOS2, ARMCX4, PRR14L, ATG2B, ABTB3, NSD3, ZNF264, ST7, LRRC8B, RAB39A, RPS6KA3, SIK3, PKIA, UNC79,
TMEM170B, FAM135A, WDFY2, ENAM, KL, ITPR1, TMOD2, RLF, PIAS1, SENP7, AP1G1, NEK4, PDE3B, PALLD, R3HCC1L, PCM1, RAB3B, RCAN3, DNAI1, ATOSA, MBNL2, SOX5, HELZ, ZFP28, CEP85L,
SMAD1, RGPD6, HIPK3, SLC35F4, DNAJC6, MAP2K4, PAPPA2, HNRNPRP1, TENT5A, VEZF1, EPM2AIP1, KAT6A, RAB21, TMED8, EYA3, ELF2, PDK3, CD46, EVI5, FRS2, TNKS2, TP53BP1, CBLB, ANKRD13A, MAP2,
FRMD4B, MON2, TBC1D9, PPM1A, UBE2D3, TOM1L1, CTA-246H3.8, PDE8A, DOCK3, NLK, TRIM33, PLPPR4, DMXL2, RAB3GAP2, SMC5, ASAH1, KCNAB1, RAB3GAP1, ENPP2, POLK, MAP4K3, SPG11, MAP4K5, ZC3H12B, ZFP3,
BIRC6, LONRF2, MAST4, MAP3K2, SNTG2, PELI2, FRMPD3, IPMK, PTBP3, C9orf72, AP3B2, MBOAT4, KIDINS220, ASH1L, GCH1, SCN3B, MEIS1, ZNF292, TTBK2, ZNF24, MCPH1, MFSD6, MXD1, SETBP1, SETD2,
RYBP, RALGPS1, CNTN1, CLOCK, SNX13, TMEM178B, USP38, HIVEP2, MYO1B, SACK1F, PEG3, ZNF529, COG3, LATS1, NRXN1, GPR75, IL36R, FHIP2A, FER, PLEKHM3, HYDIN2, SMAD5, SLC10A5, AMPD3, NHLRC2,
STAT4, PDS5B, GAB1, CPEB4, ATP9A, MACO1, KIAA0232, SMARCA2, ZMYM5, GAREM1, PDZD8, PDXDC1, ESRRG, WDR7, TBC1D20, PGR, DYRK2, VPS54, PHF3, FAP, FRRS1L, MAP7, ANKRD17, WAC, GIGYF2,
PRLR, CREB3L2, SLC11A2, SSX2IP, GLS, HIPK1, SPOPL, PARP8, MAMLD1, CSNK1G1, FAM135B, NLGN1, TBC1D30, ZNF154, TAB2, MAPK8, AKT3, SGMS1, UBL3, SPIDR, C1QTNF3-AMACR, ZC3H12C, MID2, UBR5, GRIA3
